GeneRIF Biological Term Annotations
Organism: Homo sapiens
Source: Harmonizome
Statements describing functions of genes distilled from biomedical publications

MIR301A, MIR301B, SKA1, SKA2, SKA3 (ska2; spindle and kinetochore associated complex subunit 2.  (NCBI Entrez Gene Database, 348235))
APLF, APOE, MC4R, SNAP25, TLR9 (p0027)
DOHH, EIF5A (mir6425p)
IDH1, LRRK1, LRRK2, MAP2, MSH6, SMARCB1 (cerebri)
ADSL, ADSS1, GABPB1 (adenylosuccinate)
FLNC, MYOT (mfm)
ITGB2, MSH6, PCOLCE (ntr)
CAB39, STK24 (mo25)
GPLD1, LPIN1, LPIN2, PLPP4, PLPP5, RAF1 (phosphatidate)
CAMSAP1, CAMSAP2, CAMSAP3, SLX4 (metazoa)
CRTC1, EGFR, MAML2, MAPK1, MAPK3, RHOA (mecs)
EXT1, EXT2 (s277x)
EPHX3, EPHX4 (eh4)
AKT1, STK11, TUSC2 (mk2206)
MLPH, MYO5A, MYO5B, RAB27A, RAB43 (melanophilin)
CCND1, ESR1, PRMT2, SPIN1 (prmt2; protein arginine methyltransferase 2.  (NCBI Entrez Gene Database, 3275))
SLC22A6, SLC22A9, SUGCT (glutarate)
FOXP3, INS, LCN1, LEP, OXTR (obscure)
NUDT4, PLPP1, PLPP6, PTGS2 (phosphohydrolase)
ANGPT2, CYP2C9, VEGFA (meloxicam)
FLT1, NFKB1, PGF, VEGFA (mpc)
GDF15, STC2, UBIAD1 (mk4)
TNNI3, TNNT2 (stunning)
PITRM1, SCP2, TFAM, TIMM50 (presequence)
MIR373, PBX3, PPP6C, SERPINE2 (ppp6c; protein phosphatase 6, catalytic subunit. This gene encodes the catalytic subunit of protein phosphatase, a component of a signaling pathway regulating cell cycle progression. Splice variants encoding different protein isoforms exist. The pseudogene of this gene is located on chromosome X. [provided by RefSeq, Jul 2008] (NCBI Entrez Gene Database, 5537))
AATF, MAGED1 (nrage)
GALNT1, GALNT10, GALNT2 (t10)
DHPS, ITGA9, PTPN2, SAT1, SRM (spermidine; A triamine that is the 1,5,10-triaza derivative of decane. (Chemical Entities of Biological Interest Ontology, CHEBI_16610))
LGALS8, PACSIN2, RPS6KB2 (microspike; A dynamic, actin-rich projection extending from the surface of a migrating animal cell. (Gene Ontology, GO_0044393))
KCNE1, KCNH2, SCN5A (alternans)
